MP_IMPAIRED_SPERM_EGG_RECOGNITION
Mus musculus, MSigDB 2026.2.Mm, Mammalian Phenotype Ontology

reduced ability or inability to establish the initial contact between the sperm plasma membrane and the outer layer of the egg during fertilization

Exact source: MP:0030977

Members (37):
4930590J08Rik, Ace, Acrbp, Adam1a, Adam2, Adam3, Adam5, Armc12, Arsa, Calr3, Cbfa2t2, Clgn, Cst3, Cst8, Garin3, Gba2, Lcn9, Ly6k, Lypd4, Mfge8, Nectin2, Nicol1, Npc1, Ovch2, Pcsk4,
Pgap1, Pla2g3, Pmis2, Prss21, Prss37, Prss55, Ros1, Slc35g3, Tex101, Tmprss12, Ttc6, Zan
